electron transport chain
Dictyostelium discoideum, Gene Ontology annotations

A process in which a series of electron carriers operate together to transfer electrons from donors to any of several different terminal electron acceptors.

Identifier: GO:0022900
Parent terms: is a generation of precursor metabolites and energy
Child terms with annotated genes: respiratory electron transport chain (38); P450-containing electron transport chain (1)
Aspect: biological process
Evidence codes: IBA biological aspect of ancestor; IC inferred by curator; IEA electronic annotation

Genes annotated directly (5):
- DDB_G0267486 (hypothetical protein): involved in, IBA
- cyb5B (cytochrome b5 B): acts upstream of or within, IC
- etfdh (electron transfer flavoprotein-ubiquinone oxidoreductase): involved in, IEA; IBA
- fdxr (NADPH:ferredoxin oxidoreductase): acts upstream of or within, IC
- cyb5A (cytochrome b5 A): acts upstream of or within, IC

Genes annotated directly: involved in, IEA (4):
sdhA, DDB_G0281033, cox1/2, ndufs4

Further genes annotated to more specific terms (34):
roco4, ndufv1, aifB, DDB_G0283669, cxeA, DDB_G0285021, DDB_G0293946, cox3, sdhC, aifD, nad2, cytB, ucr, cxgS, ndufv2, sdhD, nad4, ndufa5, DDB_G0267552, aifC, cytC, uqcrq, uqcrh, uqcrb, ndufs8,
nad5, dgk, DDB_G0284799, nad4L, cxgE, cyc1, nad7, sdhB, nad11
